Organism: Homo sapiens
Source: miEAA, GO Annotations indirect mature

microRNAs (155):
hsa-let-7a-5p, hsa-let-7b-5p, hsa-let-7c-5p, hsa-let-7d-5p, hsa-let-7e-5p, hsa-let-7f-5p, hsa-let-7g-5p, hsa-let-7i-5p, hsa-miR-101-5p, hsa-miR-106b-5p, hsa-miR-10a-5p, hsa-miR-10b-5p, hsa-miR-122-5p, hsa-miR-1229-3p, hsa-miR-122b-5p, hsa-miR-124-3p, hsa-miR-1247-3p, hsa-miR-125a-5p, hsa-miR-125b-5p, hsa-miR-129-5p, hsa-miR-1292-3p, hsa-miR-130b-3p, hsa-miR-142-3p, hsa-miR-143-3p, hsa-miR-143-5p,
hsa-miR-16-5p, hsa-miR-17-5p, hsa-miR-1827, hsa-miR-18b-3p, hsa-miR-1910-3p, hsa-miR-192-5p, hsa-miR-197-3p, hsa-miR-202-3p, hsa-miR-20a-5p, hsa-miR-20b-5p, hsa-miR-215-3p, hsa-miR-215-5p, hsa-miR-219b-3p, hsa-miR-221-3p, hsa-miR-2276-5p, hsa-miR-24-3p, hsa-miR-2467-3p, hsa-miR-26b-5p, hsa-miR-27a-3p, hsa-miR-302a-3p, hsa-miR-302b-3p, hsa-miR-302c-3p, hsa-miR-302d-3p, hsa-miR-302e, hsa-miR-3135b,
hsa-miR-3157-3p, hsa-miR-3160-3p, hsa-miR-3171, hsa-miR-3176, hsa-miR-3177-5p, hsa-miR-3194-3p, hsa-miR-324-5p, hsa-miR-335-5p, hsa-miR-342-3p, hsa-miR-34a-5p, hsa-miR-3612, hsa-miR-3613-3p, hsa-miR-3652, hsa-miR-3672, hsa-miR-3686, hsa-miR-3714, hsa-miR-372-3p, hsa-miR-373-3p, hsa-miR-374b-5p, hsa-miR-377-5p, hsa-miR-3927-3p, hsa-miR-3929, hsa-miR-423-5p, hsa-miR-4257, hsa-miR-4280,
hsa-miR-4287, hsa-miR-4294, hsa-miR-431-5p, hsa-miR-4430, hsa-miR-4458, hsa-miR-4469, hsa-miR-4478, hsa-miR-4484, hsa-miR-4487, hsa-miR-4500, hsa-miR-450b-5p, hsa-miR-4519, hsa-miR-4650-3p, hsa-miR-4668-5p, hsa-miR-4685-3p, hsa-miR-4691-3p, hsa-miR-4695-3p, hsa-miR-4703-3p, hsa-miR-4708-5p, hsa-miR-4710, hsa-miR-4711-3p, hsa-miR-4725-5p, hsa-miR-4770, hsa-miR-484, hsa-miR-485-5p,
hsa-miR-494-3p, hsa-miR-500b-3p, hsa-miR-5010-3p, hsa-miR-504-3p, hsa-miR-512-3p, hsa-miR-5197-3p, hsa-miR-519a-3p, hsa-miR-519b-3p, hsa-miR-519c-3p, hsa-miR-519d-3p, hsa-miR-520a-3p, hsa-miR-520b-3p, hsa-miR-520c-3p, hsa-miR-520d-3p, hsa-miR-520e-3p, hsa-miR-548an, hsa-miR-558, hsa-miR-564, hsa-miR-5691, hsa-miR-5693, hsa-miR-5698, hsa-miR-590-3p, hsa-miR-592, hsa-miR-6086, hsa-miR-6088,
hsa-miR-642a-5p, hsa-miR-6499-3p, hsa-miR-650, hsa-miR-6511a-5p, hsa-miR-665, hsa-miR-6768-3p, hsa-miR-6773-3p, hsa-miR-6787-3p, hsa-miR-6805-3p, hsa-miR-6821-5p, hsa-miR-6831-5p, hsa-miR-6864-3p, hsa-miR-6867-3p, hsa-miR-6879-3p, hsa-miR-6884-5p, hsa-miR-6892-3p, hsa-miR-7113-3p, hsa-miR-7160-5p, hsa-miR-7162-3p, hsa-miR-769-5p, hsa-miR-7852-3p, hsa-miR-7855-5p, hsa-miR-8055, hsa-miR-874-3p, hsa-miR-891a-3p,
hsa-miR-924, hsa-miR-93-5p, hsa-miR-944, hsa-miR-95-5p, hsa-miR-98-5p

microRNA set: nucleoside triphosphate biosynthetic process (GO:0009142)
